microRNA set: fat cell differentiation (GO:0045444)
Species: Mus musculus
Database: miEAA, GO Annotations indirect mature

microRNAs (174):
mmu-let-7a-5p, mmu-let-7b-5p, mmu-miR-101a-3p, mmu-miR-101b-3p, mmu-miR-105, mmu-miR-106b-5p, mmu-miR-10a-5p, mmu-miR-10b-5p, mmu-miR-1190, mmu-miR-1192, mmu-miR-1194, mmu-miR-1195, mmu-miR-1199-5p, mmu-miR-122-5p, mmu-miR-124-3p, mmu-miR-125b-2-3p, mmu-miR-1264-3p, mmu-miR-129-1-3p, mmu-miR-129-2-3p, mmu-miR-129-5p, mmu-miR-1306-5p, mmu-miR-132-3p, mmu-miR-134-5p, mmu-miR-136-5p, mmu-miR-138-5p,
mmu-miR-139-3p, mmu-miR-139-5p, mmu-miR-144-3p, mmu-miR-145a-5p, mmu-miR-146a-5p, mmu-miR-148a-3p, mmu-miR-149-5p, mmu-miR-150-5p, mmu-miR-155-3p, mmu-miR-155-5p, mmu-miR-15a-5p, mmu-miR-15b-5p, mmu-miR-16-5p, mmu-miR-17-5p, mmu-miR-183-5p, mmu-miR-186-5p, mmu-miR-1896, mmu-miR-1897-3p, mmu-miR-1897-5p, mmu-miR-1903, mmu-miR-1907, mmu-miR-190a-5p, mmu-miR-1912-3p, mmu-miR-1941-3p, mmu-miR-195a-5p,
mmu-miR-1968-5p, mmu-miR-196a-5p, mmu-miR-199a-5p, mmu-miR-19a-3p, mmu-miR-19b-3p, mmu-miR-1a-3p, mmu-miR-205-5p, mmu-miR-208a-3p, mmu-miR-208b-3p, mmu-miR-20a-5p, mmu-miR-210-3p, mmu-miR-217-5p, mmu-miR-223-3p, mmu-miR-224-5p, mmu-miR-24-3p, mmu-miR-26a-5p, mmu-miR-27a-3p, mmu-miR-27b-3p, mmu-miR-291a-3p, mmu-miR-294-3p, mmu-miR-295-3p, mmu-miR-297b-3p, mmu-miR-298-5p, mmu-miR-301b-3p, mmu-miR-302a-3p,
mmu-miR-302b-3p, mmu-miR-302d-3p, mmu-miR-3057-5p, mmu-miR-3064-5p, mmu-miR-3065-5p, mmu-miR-3085-3p, mmu-miR-3087-3p, mmu-miR-3089-5p, mmu-miR-30e-5p, mmu-miR-3101-5p, mmu-miR-322-5p, mmu-miR-324-3p, mmu-miR-327, mmu-miR-329-3p, mmu-miR-33-5p, mmu-miR-339-5p, mmu-miR-340-5p, mmu-miR-342-3p, mmu-miR-344-3p, mmu-miR-344b-3p, mmu-miR-344d-3p, mmu-miR-344e-3p, mmu-miR-344f-5p, mmu-miR-3470b, mmu-miR-3474,
mmu-miR-34a-5p, mmu-miR-34b-5p, mmu-miR-362-3p, mmu-miR-362-5p, mmu-miR-375-3p, mmu-miR-377-3p, mmu-miR-381-3p, mmu-miR-3971, mmu-miR-409-3p, mmu-miR-410-3p, mmu-miR-425-5p, mmu-miR-449a-5p, mmu-miR-455-3p, mmu-miR-465a-5p, mmu-miR-465b-5p, mmu-miR-465c-5p, mmu-miR-466a-3p, mmu-miR-466d-3p, mmu-miR-466d-5p, mmu-miR-466e-3p, mmu-miR-466f-3p, mmu-miR-466g, mmu-miR-466i-3p, mmu-miR-466i-5p, mmu-miR-466k,
mmu-miR-466l-3p, mmu-miR-466l-5p, mmu-miR-466m-3p, mmu-miR-466n-3p, mmu-miR-466o-3p, mmu-miR-466q, mmu-miR-467b-5p, mmu-miR-467e-5p, mmu-miR-467f, mmu-miR-467g, mmu-miR-467h, mmu-miR-493-3p, mmu-miR-495-3p, mmu-miR-497a-5p, mmu-miR-499-5p, mmu-miR-503-5p, mmu-miR-504-5p, mmu-miR-509-5p, mmu-miR-5101, mmu-miR-5107-5p, mmu-miR-5127, mmu-miR-5135, mmu-miR-532-3p, mmu-miR-539-3p, mmu-miR-539-5p,
mmu-miR-546, mmu-miR-574-5p, mmu-miR-582-5p, mmu-miR-590-3p, mmu-miR-665-3p, mmu-miR-669c-3p, mmu-miR-669f-3p, mmu-miR-669m-3p, mmu-miR-684, mmu-miR-687, mmu-miR-690, mmu-miR-692, mmu-miR-703, mmu-miR-706, mmu-miR-709, mmu-miR-712-5p, mmu-miR-743a-3p, mmu-miR-743b-3p, mmu-miR-758-3p, mmu-miR-7a-5p, mmu-miR-7b-5p, mmu-miR-876-5p, mmu-miR-9-5p, mmu-miR-98-5p
